Organism: Homo sapiens
Source: Enrichr library CCLE Proteomics 2020
Set type: proteins with high abundance in a cell line or tissue by mass spectrometry
Resource: https://portals.broadinstitute.org/ccle

Genes (421):
SELENOO, EIF3A, MED12, CEP72, PSMD1, OGA, HSP90AB1, AP2A2, BZW2, EIF3B, EIF3M, KPNA1, GNAI2, RICTOR, DPH5, RPS3, EXT1, HSPB6, EDC4, SAT2, MTR, IPO9, SLC2A3, EXOC8, DNAH5,
APBA3, ANKLE2, ARMH3, CAND2, SPG11, COL6A3, AGAP1, ZYG11B, QRICH1, PANK4, RPS4X, MAP7D1, CPNE1, ZNF264, TXNIP, COPS4, MTMR1, PHLPP2, KIF1B, PRICKLE2, AP3B1, DNM1, MXRA5, DYNLT2B, CNOT11,
FHIP2A, DOCK1, TLNRD1, AARS1, BET1L, GLG1, STX6, SLC38A10, MTMR2, STAU2, ABCE1, ENPP1, CCBE1, SMG6, OSBPL5, SYVN1, CUL5, TBC1D22A, KLHL42, CD81, CENPB, CTSG, PNPLA2, RPL37A, NSMAF,
SCMH1, CCDC80, PITPNM2, PAN2, SOS1, WDFY1, PRMT9, DDX4, TENM3, RPL3, RAB2B, SH3D19, FBXL19, RPL13, OTUD4, RPS6, FRMD6, VEGFC, ADCK5, WWC2, PPP1R26, FXR2, WDR11, NME7, TANGO6,
AMPD2, RPL4, CENPP, MXRA8, ATP8B2, PHRF1, PDGFC, MSANTD2, BIRC2, HDLBP, RIC8B, USP9X, TENM1, INPPL1, ADAM12, CNOT8, FN1, EMC6, RPL18A, PLSCR4, CUL1, VPS28, CARS1, FAM135A, DXO,
VASN, MUS81, TRUB2, CDC42BPA, SEMA4C, RPL5, H1-5, SEC24D, RPS2, RGS1, TUBGCP4, DARS2, SLC6A15, TRIM58, DYNC2H1, EVI2A, PAFAH1B1, CNOT7, VAMP4, RPL9, GSK3B, PXDC1, B4GALNT2, DERL2, EIF2S1,
P4HA1, PPP1R3G, CAMKK1, TANC1, PIP4K2B, USP46, PPP3CB, ASB1, AP1S2, PLD1, DNAJC13, TBX15, KIAA1549, EIF2B2, VAC14, WASHC4, EIF4G1, VPS13B, ERAP2, RPS3A, SMG1, ARHGEF2, TRO, NOB1, MTOR,
C1orf159, PCIF1, UQCC3, RPS11, EIF3L, TMEM65, SEC23A, DCUN1D5, FYTTD1, AGPAT4, JMJD4, XRN1, STX5, ZC2HC1A, N4BP2L1, TUBGCP6, SCYL1, KCTD3, CHID1, UBXN6, MEAK7, TBP, ATG101, KLHL5, TRAF6,
YAP1, SCYL2, FAM120C, HAUS2, ATXN7L2, MYO1C, PACS1, PCP4, CXorf38, ARHGAP22, ZNF33A, ZNF281, ACTR10, TLN2, NDST1, MAN2C1, DGKK, ANKZF1, AGO1, ELMOD2, YBX3, EPB41L3, RPL35, UGGT1, TENT4B,
DCAF6, CUL3, TAX1BP3, RPL14, UBR1, WASHC5, RASA1, ARAP1, RPL31, DDHD2, FBF1, PAPOLA, HYI, DENND4B, PKNOX1, PPP4R1, USP47, EIF3E, XPOT, HDAC7, MON2, SLC39A10, RPL15, TCF25, ANKRD50,
RBX1, NFKB2, EIF3C, CNOT1, SERF1A, RAB1B, RPS7, MTDH, PPP1R15A, CCDC85B, CLCN5, VPS51, MAP4K5, CMIP, STARD3NL, ZDHHC17, SEC62, TANC2, ARHGAP10, IFT38, RPS26, TBC1D10A, RPL8, HECTD1, HSPBAP1,
HTT, EEF2, AIRIM, MAP2K4, MAGEA8, DCN, PSMD2, PREB, NUP188, RPS10, AAR2, CIBAR1, RIPOR1, CDK17, STK38, OLFML3, ARMC8, AMD1, HUWE1, GPATCH2, NHLRC2, MARF1, TLK2, NAA15, PTPN2,
ZNF383, KCTD20, H3C1, TLK1, CCDC141, BTN3A1, SMG9, TLN1, EIF2B4, UBE2J2, RNH1, ASPM, NEMF, PJA1, XPO1, COL13A1, PID1, EMILIN1, KNTC1, FRYL, COL3A1, EIF2B5, STIMATE-MUSTN1, ARHGAP1, RPS15A,
IL1B, RIC8A, PSMD11, ATXN10, PSMD6, HECTD3, NMT2, TCP11L1, LMNB2, EFEMP2, FOXJ2, LRP1, THAP11, CAP2, SMG8, CADM3, CNTROB, RPL28, HIC2, KPNA6, CHIC2, WNK4, HIF1AN, EIF3D, C10orf88,
FAM91A1, OLAH, ITGA11, GALE, ZFPL1, ANXA5, SRGAP3, H1-3, DOCK7, EIF2AK4, CAND1, ALDH1L2, SIRT3, MAPKBP1, DHX36, RRAD, H4C1, AFG2A, SBF2, AMOTL2, UBE4B, H1-10, MED18, ARHGEF17, PDGFRA,
TNS2, COMMD7, ELP6, RFX2, COPZ2, NEDD1, ASAP1, SLC52A3, PTK2, EIF2B3, RPL21, SHPK, EIF4A2, TBC1D15, SIPA1, RIMS1, PLOD2, GTF2A2, PHACTR3, SCFD1, POLR3C, RGL2, VPS52, RAB2A, WDR81,
MAGED2, RPL24, RPL35A, MMS19, STAT2, ZWILCH, MIB2, IPO13, STK25, RPL34, APPL2, CNTLN, MYBPH, EIF3H, RNPEP, GNAZ, WDFY3, MDFIC, RPL26, RPL36, PLEK

Gene set: LMSU STOMACH TenPx41
